GO term: protein tetramerization
Species: Rattus norvegicus
Database: Gene Ontology annotations
Description: The formation of a protein tetramer, a macromolecular structure consisting of four noncovalently associated identical or nonidentical subunits.
Identifier: GO:0051262
Synonyms: protein tetramer assembly; protein tetramer biosynthesis; protein tetramer biosynthetic process; protein tetramer formation
Parent terms: is a protein complex oligomerization
Child terms with annotated genes: protein homotetramerization (67); protein heterotetramerization (15)
Aspect: biological process
Evidence codes: IDA direct assay; IEA electronic annotation; ISO sequence orthology; ISS sequence or structural similarity

Genes annotated directly (7):
- Col6a1 (collagen type VI alpha 1 chain): acts upstream of or within, ISO
- Kcnc3 (potassium voltage-gated channel subfamily C member 3): involved in, ISS; ISO
- Gria2 (glutamate ionotropic receptor AMPA type subunit 2): involved in, IDA PMID:19946266
- Kcnc1 (potassium voltage-gated channel subfamily C member 1): involved in, ISS; IEA; ISO
- Mavs (mitochondrial antiviral signaling protein): acts upstream of or within, ISO
- Pkm (pyruvate kinase M1/2): involved in, IDA PMID:11687968
- Snupn (snurportin 1): involved in, ISS; ISO

Genes annotated directly: involved in, ISO (9):
- App (amyloid beta precursor protein)
- Cpsf6 (cleavage and polyadenylation specific factor 6)
- Cpsf7 (cleavage and polyadenylation specific factor 7)
- Fkrp (fukutin related protein)
- Kcnd3 (potassium voltage-gated channel subfamily D member 3)
- Nudt21 (nudix hydrolase 21)
- Pex5 (peroxisomal biogenesis factor 5)
- RT1-Db1 (RT1 class II, locus Db1)
- Shmt2 (serine hydroxymethyltransferase 2)

Genes annotated directly: involved in, IEA (9):
- Trpm1 (transient receptor potential cation channel, subfamily M, member 1)
- Stk4 (serine/threonine kinase 4)
- Trpm7 (transient receptor potential cation channel, subfamily M, member 7)
- Trpm3 (transient receptor potential cation channel, subfamily M, member 3)
- Trpm6 (transient receptor potential cation channel, subfamily M, member 6)
- Tp73 (tumor protein p73)
- Tp53 (tumor protein p53)
- Tp63 (tumor protein p63)
- Stk3 (serine/threonine kinase 3)

Genes annotated directly: involved in, IEA; ISO (5):
- Pkd2l1 (polycystin 2 like 1, transient receptor potential cation channel)
- Cutc (cutC copper transporter)
- Oxa1l (OXA1L mitochondrial inner membrane insertase)
- Snca (synuclein alpha)
- Ms4a1 (membrane spanning 4-domains A1)

Further genes annotated to more specific terms (72):
- Acaca (acetyl-CoA carboxylase alpha)
- Acacb (acetyl-CoA carboxylase beta)
- Acot13 (acyl-CoA thioesterase 13)
- Aldh1a2 (aldehyde dehydrogenase 1 family, member A2)
- Aldh1a3 (aldehyde dehydrogenase 1 family, member A3)
- Aldh9a1 (aldehyde dehydrogenase 9 family, member A1)
- Aldoa (aldolase, fructose-bisphosphate A)
- Apip (APAF1 interacting protein)
- Appl2 (adaptor protein, phosphotyrosine interacting with PH domain and leucine zipper 2)
- Aqp10 (aquaporin 10)
- Aqp2 (aquaporin 2)
- Aqp4 (aquaporin 4)
- Aqp5 (aquaporin 5)
- B2m (beta-2 microglobulin)
- Cbr4 (carbonyl reductase 4)
- Cby1 (chibby 1, beta catenin antagonist)
- Crtc1 (CREB regulated transcription coactivator 1)
- Crtc2 (CREB regulated transcription coactivator 2)
- Crtc3 (CREB regulated transcription coactivator 3)
- Cryz (crystallin zeta)
- Cth (cystathionine gamma-lyase)
- Defa5 (defensin alpha 5)
- Dnm1 (dynamin 1)
- Evl (Enah/Vasp-like)
- Farsa (phenylalanyl-tRNA synthetase subunit alpha)
- Farsb (phenylalanyl-tRNA synthetase subunit beta)
- Gbp5 (guanylate binding protein 5)
- Gls (glutaminase)
- Gnmt (glycine N-methyltransferase)
- Golga2 (golgin A2)
- Gria3 (glutamate ionotropic receptor AMPA type subunit 3)
- Grin1 (glutamate ionotropic receptor NMDA type subunit 1)
- Grin2b (glutamate ionotropic receptor NMDA type subunit 2B)
- Hcn1 (hyperpolarization-activated cyclic nucleotide-gated potassium channel 1)
- Hprt1 (hypoxanthine phosphoribosyltransferase 1)
- Hsd17b10 (hydroxysteroid (17-beta) dehydrogenase 10)
- Hsd17b8 (hydroxysteroid (17-beta) dehydrogenase 8)
- Icam5 (intercellular adhesion molecule 5)
- Itpr1 (inositol 1,4,5-trisphosphate receptor, type 1)
- Itpr3 (inositol 1,4,5-trisphosphate receptor, type 3)
- Kcnj12 (potassium inwardly-rectifying channel, subfamily J, member 12)
- Kcnj2 (potassium inwardly-rectifying channel, subfamily J, member 2)
- Kcnn4 (potassium calcium-activated channel subfamily N member 4)
- Kcnt1 (potassium sodium-activated channel subfamily T member 1)
- Krt1 (keratin 1)
- Krt10 (keratin 10)
- Mat1a (methionine adenosyltransferase 1A)
- Mcoln1 (mucolipin TRP cation channel 1)
- Me1 (malic enzyme 1)
- Osbpl2 (oxysterol binding protein-like 2)
- Palb2 (partner and localizer of BRCA2)
- Pkd1 (polycystin 1, transient receptor potential channel interacting)
- Rrm1 (ribonucleotide reductase catalytic subunit M1)
- Rrm2 (ribonucleotide reductase regulatory subunit M2)
- Ryr1 (ryanodine receptor 1)
- Samhd1 (SAM and HD domain containing deoxynucleoside triphosphate triphosphohydrolase 1)
- Shmt1 (serine hydroxymethyltransferase 1)
- Sod2 (superoxide dismutase 2)
- Ssbp1 (single stranded DNA binding protein 1)
- Sycp1 (synaptonemal complex protein 1)
- Tdo2 (tryptophan 2,3-dioxygenase)
- Thg1l (tRNA-histidine guanylyltransferase 1-like)
- Tk1 (thymidine kinase 1)
- Trpa1 (transient receptor potential cation channel, subfamily A, member 1)
- Trpm2 (transient receptor potential cation channel, subfamily M, member 2)
- Trpm4 (transient receptor potential cation channel, subfamily M, member 4)
- Trpv1 (transient receptor potential cation channel, subfamily V, member 1)
- Trpv5 (transient receptor potential cation channel, subfamily V, member 5)
- Trpv6 (transient receptor potential cation channel, subfamily V, member 6)
- Upb1 (beta-ureidopropionase 1)
- Usp16 (ubiquitin specific peptidase 16)
- Vasp (vasodilator-stimulated phosphoprotein)
